microRNA set: lymphocyte activation involved in immune response (GO:0002285)
Species: Mus musculus
Database: miEAA, GO Annotations indirect mature

microRNAs (1):
- mmu-miR-376b-3p
